EMC6 (Homo sapiens): relations recorded in curated interaction databases

EMC6 interacts with AQP6 (IntAct/BioGRID) [PMID 32296183]; AQP9 (IntAct/BioGRID) [PMID 32296183]; CCDC47 (BioGRID) [PMID 35271311]; CD79A (IntAct/BioGRID) [PMID 32296183]; CREB3 (BioGRID) [PMID 21516116]; DNAJC25 (BioGRID) [PMID 33957083]; EBP (IntAct/BioGRID) [PMID 32296183]; EMC1 (IntAct/BioGRID) [PMID 32439656, 33961781]; EMC10 (IntAct/BioGRID) [PMID 32439656, 33961781]; EMC2 (IntAct/BioGRID) [PMID 22119785, 27342126, 28514442, 32439656, 33961781]; EMC3 (IntAct/BioGRID) [PMID 28514442, 32439656, 33961781]; EMC4 (IntAct/BioGRID) [PMID 32439656, 33961781]; EMC7 (IntAct/BioGRID) [PMID 22119785, 32439656, 33961781]; EMC8 (IntAct/BioGRID) [PMID 22119785, 32439656, 33961781]; EMC9 (IntAct/BioGRID) [PMID 28514442, 32439656, 33961781]; ERGIC3 (IntAct/BioGRID) [PMID 32296183]; ESR2 (BioGRID) [PMID 29509190]; FAM209A (IntAct/BioGRID) [PMID 32296183]; FAM241A (BioGRID) [PMID 35271311]; GOLPH3L (BioGRID) [PMID 33961781]; HLA-DRB1 (IntAct/BioGRID) [PMID 28514442, 33961781]; LMBR1L (BioGRID) [PMID 31073040]; LPAR1 (BioGRID) [PMID 33961781]; MFSD14B (IntAct/BioGRID) [PMID 32296183]; MMD (IntAct/BioGRID) [PMID 32296183].
EMC6 interacts with MMGT1 (IntAct/BioGRID) [PMID 22119785, 27342126, 32296183, 32439656, 33961781]; MUC1 (IntAct/BioGRID) [PMID 32296183]; NADSYN1 (BioGRID) [PMID 33961781]; NCLN (BioGRID) [PMID 35271311]; OSBPL8 (BioGRID) [PMID 33961781]; OTULINL (BioGRID) [PMID 31056421]; PDZK1IP1 (IntAct/BioGRID) [PMID 32296183]; PLAC9 (BioGRID) [PMID 33961781]; REEP5 (BioGRID) [PMID 33961781]; REEP6 (BioGRID) [PMID 33961781]; RNF4 (BioGRID) [PMID 29180619]; SLC10A6 (IntAct/BioGRID) [PMID 32296183]; SLC39A2 (IntAct/BioGRID) [PMID 32296183]; SLC7A1 (IntAct/BioGRID) [PMID 32296183]; ST7 (BioGRID) [PMID 29395067]; TARDBP (BioGRID) [PMID 29715546]; TCTN2 (IntAct/BioGRID) [PMID 26638075]; TCTN3 (IntAct/BioGRID) [PMID 26638075]; TGOLN2 (BioGRID) [PMID 35696571]; TLCD4 (IntAct/BioGRID) [PMID 32296183]; TMEM14B (IntAct/BioGRID) [PMID 32296183]; TMEM237 (IntAct/BioGRID) [PMID 26638075, 32296183]; TMEM259 (BioGRID) [PMID 33961781]; TRIM25 (BioGRID) [PMID 29117863]; TSPAN15 (BioGRID) [PMID 33961781].
EMC6 interacts with UNK (BioGRID) [PMID 25737280].
EMC6 is in a complex with EMC1 (IntAct) [PMID 14681455, 29242231, 32439656, 32459176]; EMC10 (IntAct) [PMID 14681455, 29242231, 32439656, 32459176]; EMC2 (IntAct) [PMID 14681455, 29242231, 32439656, 32459176]; EMC3 (IntAct) [PMID 14681455, 29242231, 32439656, 32459176]; EMC4 (IntAct) [PMID 14681455, 29242231, 32439656, 32459176]; EMC7 (IntAct) [PMID 14681455, 29242231, 32439656, 32459176]; EMC8 (IntAct) [PMID 14681455, 29242231, 32439656, 32459176]; EMC9 (IntAct) [PMID 14681455, 29242231, 32439656, 32459176]; MMGT1 (IntAct) [PMID 14681455, 29242231, 32439656, 32459176].